positive regulation of vascular associated smooth muscle cell apoptotic process (GO:1905461)
Mus musculus, miEAA, GO Annotations indirect mature

microRNAs (25):
mmu-let-7b-5p, mmu-miR-1192, mmu-miR-1195, mmu-miR-146a-5p, mmu-miR-15a-5p, mmu-miR-181a-5p, mmu-miR-21a-5p, mmu-miR-27a-3p, mmu-miR-27b-3p, mmu-miR-290a-5p, mmu-miR-292a-5p, mmu-miR-3065-5p, mmu-miR-3082-5p, mmu-miR-3089-5p, mmu-miR-34b-5p, mmu-miR-351-5p, mmu-miR-449a-5p, mmu-miR-466d-5p, mmu-miR-466i-5p, mmu-miR-466k, mmu-miR-466l-5p, mmu-miR-495-3p, mmu-miR-668-3p, mmu-miR-713, mmu-miR-759
